Relations of Homo sapiens SLC2A10 in MSigDB transcription factor motif sets, through Pathway Commons

SLC2A10 has its expression controlled by HIF1A.